Organism: Homo sapiens
Source: Harmonizome dataset GO Biological Process Annotations 2025
Set type: biological process
Association: gene-biological process associations from curated gene annotations
Measurement: association by literature curation

Genes (10):
- SLC25A15 (solute carrier family 25 member 15)
- SLC66A1 (solute carrier family 66 member 1)
- SLC7A6 (solute carrier family 7 member 6)
- SLC7A2 (solute carrier family 7 member 2)
- SLC25A2 (solute carrier family 25 member 2)
- SLC7A1 (solute carrier family 7 member 1)
- SLC25A29 (solute carrier family 25 member 29)
- SLC7A7 (solute carrier family 7 member 7)
- CLN3 (CLN3 lysosomal/endosomal transmembrane protein, battenin)
- SLC38A9 (solute carrier family 38 member 9)

Set: L-arginine transmembrane transport
The directed movement of L-arginine across a membrane. (Gene Ontology, GO_1903400)
Link: http://amigo.geneontology.org/amigo/term/GO:1903826
